Organism: Mus musculus
Source: miEAA, GO Annotations indirect mature

microRNAs (3):
- mmu-miR-34b-5p
- mmu-miR-297a-5p
- mmu-miR-340-5p

microRNA set: intestinal stem cell homeostasis (GO:0036335)
